Organism: Mus musculus
Source: Gene Ontology annotations
Aspect: cellular component
Evidence codes: IBA biological aspect of ancestor; IEA electronic annotation; ISO sequence orthology; ISS sequence or structural similarity

Genes annotated directly (4):
- Epc1 (enhancer of polycomb homolog 1): part of, ISS; IBA; IEA; ISO
- Epc2 (enhancer of polycomb homolog 2): part of, IBA
- Ing3 (inhibitor of growth family, member 3): part of, ISS; IEA; ISO
- Kat5 (K(lysine) acetyltransferase 5): part of, ISS; IEA; ISO

GO term: piccolo histone acetyltransferase complex
A heterotrimeric H4/H2A histone acetyltransferase complex with a substrate preference of chromatin over free histones. It contains a subset of the proteins found in the larger NuA4 histone acetyltransferase complex; for example, the S. cerevisiae complex contains Esa1p, Yng2p, and Epl1p.
Identifier: GO:0032777
Parent terms: is a protein-containing complex
